Organism: Rattus norvegicus
Source: Alliance of Genome Resources disease annotations
Evidence codes: IEA electronic annotation

Associated genes (1):
- Slc1a2 (solute carrier family 1 member 2): implicated via orthology, IEA based on Eaat2 (Dme), SLC1A2 (Hsa), slc1a2b (Dre)

Disease: developmental and epileptic encephalopathy 41
A developmental and epileptic encephalopathy characterized by onset in the first days or weeks of life of seizures, severely impaired psychomotor development, and brain anomalies including delayed myelination, thin corpus callosum, and cerebral atrophy that has material basis in heterozygous mutation in the SLC1A2 gene on chromosome 11p13.
Identifier: DOID:0080442
Synonyms: DEE41; early infantile epileptic encephalopathy 41; EIEE41; SLC1A2-related condition
Parent terms: is a early infantile epileptic encephalopathy; is a autosomal dominant disease; is a developmental and epileptic encephalopathy
